Organism: Rattus norvegicus
Source: Gene Ontology annotations
Aspect: molecular function
Evidence codes: IEA electronic annotation; IPI physical interaction; ISO sequence orthology

Genes annotated directly (3):
- Fadd: enables, IEA; ISO
- Nol3 (nucleolar protein 3): enables, IPI with UniProtKB:Q61160 PMID:15383280; IEA; ISO
- Casp8 (caspase 8): enables, IEA; ISO

GO term: death effector domain binding
Binding to a DED domain (death effector domain) of a protein, a homotypic protein interaction module composed of a bundle of six alpha-helices that is related in structure to the death domain (DD).
Identifier: GO:0035877
Synonyms: DED binding
Parent terms: is a protein domain specific binding
